GO term: indole-3-acetate carboxyl methyltransferase activity
Species: Arabidopsis thaliana
Database: Gene Ontology annotations
Description: Catalysis of the reaction: indole-3-acetate + S-adenosyl-L-methionine = methyl (indol-3-yl)acetate + S-adenosyl-L-homocysteine.
Identifier: GO:0103007
Parent terms: is a methyltransferase activity
Aspect: molecular function
Evidence codes: IEA electronic annotation

Genes annotated directly (1):
- IAMT1 (IAA carboxylmethyltransferase 1): enables, IEA
